Organism: Homo sapiens
Source: miEAA, GO Annotations indirect mature

microRNAs (39):
hsa-miR-1180-3p, hsa-miR-1285-3p, hsa-miR-205-3p, hsa-miR-218-5p, hsa-miR-224-5p, hsa-miR-30a-3p, hsa-miR-30d-3p, hsa-miR-30e-3p, hsa-miR-3187-5p, hsa-miR-33a-3p, hsa-miR-3663-3p, hsa-miR-369-3p, hsa-miR-370-5p, hsa-miR-374a-5p, hsa-miR-374b-5p, hsa-miR-375-3p, hsa-miR-378a-5p, hsa-miR-378g, hsa-miR-4307, hsa-miR-4314, hsa-miR-4328, hsa-miR-4486, hsa-miR-4760-3p, hsa-miR-5189-5p, hsa-miR-548c-3p,
hsa-miR-5692b, hsa-miR-5692c, hsa-miR-5696, hsa-miR-579-3p, hsa-miR-612, hsa-miR-615-3p, hsa-miR-6500-3p, hsa-miR-664a-3p, hsa-miR-664b-3p, hsa-miR-668-3p, hsa-miR-6721-5p, hsa-miR-6860, hsa-miR-8081, hsa-miR-944

microRNA set: mRNA export from nucleus in response to heat stress (GO:0031990)
